Set: essential hypertension
Species: Homo sapiens
Database: Harmonizome dataset GAD Gene-Disease Associations
Description: A hypertension with no known cause. It is the most common type of hypertension. (Human Disease Ontology, DOID_10825)
Set type: disease
Association: gene-disease associations curated from genetic association studies
Measurement: genetic association by data aggregation from genome-wide association and other genetic association studies

Genes (9):
- ACE (angiotensin I converting enzyme)
- AGT (angiotensinogen)
- AGTR1 (angiotensin II receptor type 1)
- CYP11B2 (cytochrome P450 family 11 subfamily B member 2)
- DRD1 (dopamine receptor D1)
- NOS2 (nitric oxide synthase 2)
- NOS3 (nitric oxide synthase 3)
- PPARG (peroxisome proliferator activated receptor gamma)
- WNK1 (WNK lysine deficient protein kinase 1)
